Organism: Drosophila melanogaster
Source: Gene Ontology annotations
Aspect: biological process
Evidence codes: IBA biological aspect of ancestor; ISS sequence or structural similarity; TAS traceable author statement

Genes annotated directly (1):
- Sps2 (Selenophosphate synthetase 2): involved in, TAS PMID:11258485; IBA; ISS PMID:11258485

GO term: L-selenocysteine biosynthetic process
The chemical reactions and pathways resulting in the formation of L-selenocysteine, an essential component of glutathione peroxidase and some other proteins.
Identifier: GO:0016260
Synonyms: selenocysteine anabolism; selenocysteine biosynthesis; selenocysteine formation; selenocysteine synthesis
Parent terms: is a amino acid biosynthetic process; is a modified amino acid biosynthetic process; is a proteinogenic amino acid biosynthetic process
